Gene set: autophagosome membrane
Species: Homo sapiens
Database: Harmonizome dataset GO Cellular Component Annotations 2023
Description: The lipid bilayer surrounding an autophagic vacuole, a double-membrane-bounded vesicle in which endogenous cellular material is sequestered. (Gene Ontology, GO_0000421)
Link: http://amigo.geneontology.org/amigo/term/GO:0000421
Set type: cellular component
Association: gene-cellular component associations from curated gene annotations
Measurement: association by literature curation

Genes (36):
- ATG16L1 (autophagy related 16 like 1)
- ATG16L2 (autophagy related 16 like 2)
- ATG9A (autophagy related 9A)
- CHMP1A (charged multivesicular body protein 1A)
- CHMP1B (charged multivesicular body protein 1B)
- CHMP2A (charged multivesicular body protein 2A)
- CHMP2B (charged multivesicular body protein 2B)
- CHMP3 (charged multivesicular body protein 3)
- CHMP4A (charged multivesicular body protein 4A)
- CHMP4C (charged multivesicular body protein 4C)
- CHMP5 (charged multivesicular body protein 5)
- CHMP6 (charged multivesicular body protein 6)
- CHMP7 (charged multivesicular body protein 7)
- ENTPD4 (ectonucleoside triphosphate diphosphohydrolase 4)
- GABARAP (GABA type A receptor-associated protein)
- GABARAPL1 (GABA type A receptor associated protein like 1)
- GABARAPL2 (GABA type A receptor associated protein like 2)
- GABARAPL3 (GABA type A receptor associated protein like 3 (pseudogene))
- IRGM (immunity related GTPase M)
- JMY (junction mediating and regulatory protein, p53 cofactor)
- MAP1LC3A (microtubule associated protein 1 light chain 3 alpha)
- MAP1LC3B (microtubule associated protein 1 light chain 3 beta)
- MAP1LC3B2 (microtubule associated protein 1 light chain 3 beta 2)
- MAP1LC3C (microtubule associated protein 1 light chain 3 gamma)
- PRKD1 (protein kinase D1)
- RUBCNL (rubicon like autophagy enhancer)
- SH3GLB1 (SH3 domain containing GRB2 like, endophilin B1)
- STX17 (syntaxin 17)
- TECPR1 (tectonin beta-propeller repeat containing 1)
- TEX264 (testis expressed 264, ER-phagy receptor)
- ULK1 (unc-51 like autophagy activating kinase 1)
- UVRAG (UV radiation resistance associated)
- VMP1 (vacuole membrane protein 1)
- WDFY3 (WD repeat and FYVE domain containing 3)
- WDR81 (WD repeat domain 81)
- WIPI1 (WD repeat domain, phosphoinositide interacting 1)
